# SADDAN

Organism: Mus musculus
Source: Alliance of Genome Resources disease annotations
Evidence codes: IEA electronic annotation

A syndrome characterized by severe achondroplasia, developmental delay and acanthosis nigricans that has material basis in heterozygous mutation in the FGFR3 gene on chromosome 4p16.

Associated genes (1):
- Fgfr3 (fibroblast growth factor receptor 3): implicated via orthology, IEA based on FGFR3 (Hsa)

Identifier: DOID:0111158
Synonyms: SADDAN dysplasia; SADDAN dysplasias; severe achondroplasia with developmental delay and acanthosis nigricans
Parent terms: is a autosomal dominant disease; is a syndrome; is a achondroplasia
